# tracheal dorsal trunk primordium

Organism: Drosophila melanogaster
Source: Alliance of Genome Resources curated wild-type expression

Region of the tracheal primordium that gives rise to the embryonic/larval dorsal trunk.

Genes expressed here (29):
- Cda4 (Chitin deacetylase-like 4): (embryonic stage 12, RNA in situ); (embryonic stage 11, RNA in situ)
- CG10936 (uncharacterized protein): (embryonic stage 12, RNA in situ); (embryonic stage 11, RNA in situ)
- CG11370 (uncharacterized protein): (embryonic stage 11, RNA in situ); (embryonic stage 12, RNA in situ)
- CG11905 (uncharacterized protein): (embryonic stage 12, RNA in situ); (embryonic stage 11, RNA in situ)
- CG16786 (uncharacterized protein): (embryonic stage 12, RNA in situ); (embryonic stage 11, RNA in situ)
- CG16959 (uncharacterized protein): (embryonic stage 11, RNA in situ); (embryonic stage 12, RNA in situ)
- CG18507 (uncharacterized protein): (embryonic stage 12, RNA in situ); (embryonic stage 11, RNA in situ)
- CG31523 (uncharacterized protein): (embryonic stage 11, RNA in situ); (embryonic stage 12, RNA in situ)
- CG3777 (uncharacterized protein): (embryonic stage 11, RNA in situ); (embryonic stage 12, RNA in situ)
- CG6847 (uncharacterized protein): (embryonic stage 11, RNA in situ); (embryonic stage 12, RNA in situ)
- Cht10 (Chitinase 10): (embryonic stage 12, RNA in situ); (embryonic stage 11, RNA in situ)
- dnd (dead end): (embryonic stage 12, RNA in situ); (embryonic stage 11, RNA in situ)
- dysf (dysfusion): (embryonic stage 12, immunohistochemistry) PMID:12897136; (embryonic stage 13, immunohistochemistry) PMID:12897136; 2 more
- exp (expansion): (embryonic stage 12, RNA in situ); (embryonic stage 11, RNA in situ)
- form3 (formin 3): (embryonic stage 12, RNA in situ) PMID:15385168; (embryonic stage 13, RNA in situ) PMID:15385168
- Mipp1 (Multiple inositol polyphosphate phosphatase 1): (embryonic stage 11, RNA in situ); (embryonic stage 12, RNA in situ)
- mmy (mummy): (embryonic stage 12, RNA in situ); (embryonic stage 11, RNA in situ)
- obst-A (obstructor-A): (embryonic stage 12, RNA in situ); (embryonic stage 11, RNA in situ)
- Pgant2 (Polypeptide N-Acetylgalactosaminyltransferase 2): (embryonic stage 14, RNA in situ) PMID:16251381; (embryonic stage 12, RNA in situ) PMID:16251381; 2 more
- Rab11 (Rab11): (embryonic stage 13, immunohistochemistry) PMID:19039786; (embryonic stage 14, immunohistochemistry) PMID:19039786
- robo2 (roundabout 2): (embryonic stage 13, immunohistochemistry) PMID:14651924; (embryonic stage 14, immunohistochemistry) PMID:14651924
- salm (spalt major): (embryonic stage 11, in situ reporter) PMID:11003840; (embryonic stage 13, in situ reporter) PMID:11003840; 3 more
- SP1029 (SP1029): (embryonic stage 12, RNA in situ); (embryonic stage 11, RNA in situ)
- tal-1A (tarsal-less 1A): (embryonic stage 12, RNA in situ); (embryonic stage 11, RNA in situ)
- tal-2A (tarsal-less 2A): (embryonic stage 12, RNA in situ); (embryonic stage 11, RNA in situ)
- tal-3A (tarsal-less 3A): (embryonic stage 12, RNA in situ); (embryonic stage 11, RNA in situ)
- tal-AA (tarsal-less AA): (embryonic stage 12, RNA in situ); (embryonic stage 11, RNA in situ)
- wgn (wengen): (embryonic stage 11, RNA in situ); (embryonic stage 12, RNA in situ)
- zfh2 (Zn finger homeodomain 2): (embryonic stage, in situ reporter) PMID:12376110

Further genes annotated to more specific terms (2):
- btl (breathless)
- trh (trachealess)

Identifier: FBbt:00017010
Synonyms: dorsal longitudinal trunk primordium; dorsal trunk specific anlage; embryonic dorsal trunk; P1 dorTra
Parent terms: is a developing embryonic structure; is a tracheal branch primordium; part of tracheal pit; part of dorsal closure embryo
Child terms with annotated genes: tracheal dorsal trunk anterior branch primordium (2); tracheal dorsal trunk posterior branch primordium (2)
